Organism: Mus musculus
Source: Mouse Genome Informatics, Mammalian Phenotype annotations of single-gene genotypes
Further genes annotated only to more specific terms: 394

Genes whose perturbation gives this phenotype (139):
- 2310011J03Rik (RIKEN cDNA 2310011J03 gene): 2310011J03Rik<em1(IMPC)Mbp>/2310011J03Rik<em1(IMPC)Mbp>
- a (nonagouti): a<x>/a<x>
- Actr8 (ARP8 actin-related protein 8): Actr8<tm1.1(KOMP)Vlcg>/Actr8<tm1.1(KOMP)Vlcg>
- Alas1 (aminolevulinic acid synthase 1): Alas1<tm1.1Mym>/Alas1<tm1.1Mym> PMID:20015225
- Anln (anillin, actin binding protein): Anln<em1(IMPC)Bay>/Anln<em1(IMPC)Bay>
- Ap2s1 (adaptor-related protein complex 2, sigma 1 subunit): Ap2s1<m3Rvt>/Ap2s1<m3Rvt> PMID:29479578; Ap2s1<em1(IMPC)Tcp>/Ap2s1<em1(IMPC)Tcp>
- Arhgap29 (Rho GTPase activating protein 29): Arhgap29<tm1Murr>/Arhgap29<tm1Murr> PMID:28817352; Arhgap29<em1(IMPC)J>/Arhgap29<em1(IMPC)J> PMID:28817352
- Atad3a (ATPase family, AAA domain containing 3A): Atad3a<Gt(E118D03)Wrst>/Atad3a<Gt(E118D03)Wrst> PMID:23372768
- Atp6v0a1 (ATPase, H+ transporting, lysosomal V0 subunit A1): Atp6v0a1<em1Hisa>/Atp6v0a1<em1Hisa> PMID:33833240; Atp6v0a1<em3Hisa>/Atp6v0a1<em3Hisa> PMID:33833240
- Atxn10 (ataxin 10): Atxn10<Gt(OST184877)Lex>/Atxn10<Gt(OST184877)Lex> PMID:16924013; Atxn10<Gt(OST237477)Lex>/Atxn10<Gt(OST237477)Lex> PMID:16924013
- B4gat1 (beta-1,4-glucuronyltransferase 1): B4gat1<tm1.1(KOMP)Vlcg>/B4gat1<tm1.1(KOMP)Vlcg>
- Bap1 (Brca1 associated protein 1): Bap1<em1Test>/Bap1<em1Test> PMID:24928783
- Bcs1l (BCS1 homolog, ubiquinol-cytochrome c reductase complex chaperone): Bcs1l<tm1.1(KOMP)Vlcg>/Bcs1l<tm1.1(KOMP)Vlcg>
- Borcs6 (BLOC-1 related complex subunit 6): Borcs6<tm1.1(KOMP)Vlcg>/Borcs6<tm1.1(KOMP)Vlcg>
- Brca1 (breast cancer 1, early onset): Brca1<tm1Cxd>/Brca1<tm1Cxd> PMID:9872327
- Bub1b (BUB1B, mitotic checkpoint serine/threonine kinase): Bub1b<Gt(neo-btk)1Dai>/Bub1b<Gt(neo-btk)1Dai> PMID:14576056
- Casc3 (exon junction complex subunit): Casc3<tm1.1(KOMP)Vlcg>/Casc3<tm1.1(KOMP)Vlcg>
- Ccdc59 (coiled-coil domain containing 59): Ccdc59<em1(IMPC)J>/Ccdc59<em1(IMPC)J>
- Ccdc93 (coiled-coil domain containing 93): Ccdc93<em1(IMPC)J>/Ccdc93<em1(IMPC)J>
- Cenpo (centromere protein O): Cenpo<tm1b(KOMP)Mbp>/Cenpo<tm1b(KOMP)Mbp>
- Chchd4 (coiled-coil-helix-coiled-coil-helix domain containing 4): Chchd4<Gt(IST11943B12)Tigm>/Chchd4<Gt(IST11943B12)Tigm> PMID:26004228
- Clpx (caseinolytic mitochondrial matrix peptidase chaperone subunit): Clpx<tm1.1(KOMP)Vlcg>/Clpx<tm1.1(KOMP)Vlcg>
- Cyc1 (cytochrome c-1): Cyc1<em1(IMPC)Bay>/Cyc1<em1(IMPC)Bay>
- Dab2 (disabled 2, mitogen-responsive phosphoprotein): Dab2<tm2.2Xxx>/Dab2<tm2.2Xxx> PMID:24168030
- Dapk3 (death-associated protein kinase 3): Dapk3<Gt(YTA407)Byg>/Dapk3<Gt(YTA407)Byg> PMID:25304685
- Ddx24 (DEAD box helicase 24): Ddx24<Gt(RRK059)Byg>/Ddx24<Gt(RRK059)Byg> PMID:24204270
- Ddx59 (DEAD box helicase 59): Ddx59<em1(IMPC)J>/Ddx59<em1(IMPC)J>
- Dnaaf2 (dynein, axonemal assembly factor 2): Dnaaf2<tm1.1(KOMP)Vlcg>/Dnaaf2<tm1.1(KOMP)Vlcg>
- Dnaaf5 (dynein, axonemal assembly factor 5): Dnaaf5<em3Slb>/Dnaaf5<em3Slb> PMID:37104040
- Dolk (dolichol kinase): Dolk<em1(IMPC)J>/Dolk<em1(IMPC)J>
- Dpy30 (dpy-30, histone methyltransferase complex regulatory subunit): Dpy30<tm1a(KOMP)Wtsi>/Dpy30<tm1a(KOMP)Wtsi> PMID:25805847
- Dut (deoxyuridine triphosphatase): Dut<em1Bgv>/Dut<em1Bgv> PMID:30987342
- Efl1 (elongation factor like GTPase 1): Efl1<em1(IMPC)Bay>/Efl1<em1(IMPC)Bay>
- Eipr1 (EARP complex and GARP complex interacting protein 1): Eipr1<em1(IMPC)J>/Eipr1<em1(IMPC)J>
- Elof1 (ELF1 homolog, elongation factor 1): Elof1<tm1.1(KOMP)Vlcg>/Elof1<tm1.1(KOMP)Vlcg>
- Eomes (eomesodermin): Eomes<tm2.1Rob>/Eomes<tm2.1Rob> PMID:19830823
- Fastkd5 (FAST kinase domains 5): Fastkd5<tm1.1(KOMP)Vlcg>/Fastkd5<tm1.1(KOMP)Vlcg>
- Glrx3 (glutaredoxin 3): Glrx3<tm1.1(KOMP)Vlcg>/Glrx3<tm1.1(KOMP)Vlcg>
- Gmppb (GDP-mannose pyrophosphorylase B): Gmppb<em1Frap>/Gmppb<em1Frap> PMID:38419795
- Gpi1 (glucose-6-phosphate isomerase 1): Gpi1<a-m1H>/Gpi1<a-m1H> PMID:8408535
- Gpx4 (glutathione peroxidase 4): Gpx4<tm4Marc>/Gpx4<tm4Marc> PMID:25922076
- Hdhd2 (haloacid dehalogenase-like hydrolase domain containing 2): Hdhd2<Tn(sb-Tyr)1799B.CA8Ove>/Hdhd2<Tn(sb-Tyr)1799B.CA8Ove> PMID:21937600
- Hlcs (holocarboxylase synthetase (biotin- [propriony-Coenzyme A-carboxylase (ATP-hydrolysing)] ligase)): Hlcs<em1(IMPC)J>/Hlcs<em1(IMPC)J>
- Hsp90b1 (heat shock protein 90, beta (Grp94), member 1): Hsp90b1<tm1.2Alee>/Hsp90b1<tm1.2Alee> PMID:20520781
- Ino80 (INO80 complex subunit): Ino80<tm1.2Jland>/Ino80<tm1.2Jland> PMID:26975355
- Ipo11 (importin 11): Ipo11<tm1.1(KOMP)Vlcg>/Ipo11<tm1.1(KOMP)Vlcg>
- Isca1 (iron-sulfur cluster assembly 1): Isca1<tm1b(KOMP)Wtsi>/Isca1<tm1b(KOMP)Wtsi>
- Iscu (iron-sulfur cluster assembly enzyme): Iscu<tm1(KOMP)Vlcg>/Iscu<tm1(KOMP)Vlcg> PMID:21165651
- Knk: Knk/Knk PMID:19877283
- Lin9 (lin-9 DREAM MuvB core complex component): Lin9<Gt(RRI306)Byg>/Lin9<Gt(RRI306)Byg> PMID:20404087
- Mars2 (methionine-tRNA synthetase 2 (mitochondrial)): Mars2<tm1.1(KOMP)Vlcg>/Mars2<tm1.1(KOMP)Vlcg>
- Matr3 (matrin 3): Matr3<Gt(RRR075)Byg>/Matr3<Gt(RRR075)Byg> PMID:25574029
- Mcm10 (minichromosome maintenance 10 replication initiation factor): Mcm10<tm1Hlee>/Mcm10<tm1Hlee> PMID:21693137
- Metrn (meteorin, glial cell differentiation regulator): Metrn<tm1.1Kong>/Metrn<tm1.1Kong> PMID:24558432
- Mettl16 (methyltransferase 16, N6-methyladenosine): Mettl16<em1Rspi>/Mettl16<em1Rspi> PMID:30197299; Mettl16<em2Rspi>/Mettl16<em2Rspi> PMID:30197299
- Mettl3 (methyltransferase 3, N6-adenosine-methyltransferase complex catalytic subunit): Mettl3<tm1Jhha>/Mettl3<tm1Jhha> PMID:25569111
- Mob4 (MOB family member 4, phocein): Mob4<em1(IMPC)J>/Mob4<em1(IMPC)J>
- Mrpl22 (mitochondrial ribosomal protein L22): Mrpl22<tm1b(KOMP)Mbp>/Mrpl22<tm1b(KOMP)Mbp> PMID:32376682
- Mrpl3 (mitochondrial ribosomal protein L3): Mrpl3<em1(IMPC)J>/Mrpl3<em1(IMPC)J> PMID:32376682
- Mrpl41 (mitochondrial ribosomal protein L41): Mrpl41<em1(IMPC)Bay>/Mrpl41<em1(IMPC)Bay>
- Mrpl44 (mitochondrial ribosomal protein L44): Mrpl44<em1(IMPC)J>/Mrpl44<em1(IMPC)J> PMID:32376682
- Mrps18c (mitochondrial ribosomal protein S18C): Mrps18c<tm1.1(KOMP)Vlcg>/Mrps18c<tm1.1(KOMP)Vlcg> PMID:32376682
- Mrps22 (mitochondrial ribosomal protein S22): Mrps22<tm1.1(KOMP)Vlcg>/Mrps22<tm1.1(KOMP)Vlcg> PMID:32376682
- Mrps25 (mitochondrial ribosomal protein S25): Mrps25<tm1.1(KOMP)Vlcg>/Mrps25<tm1.1(KOMP)Vlcg>
- Mtch2 (mitochondrial carrier 2): Mtch2<tm1Atgr>/Mtch2<tm1Atgr> PMID:20436477
- Mtpap (mitochondrial poly(A) polymerase): Mtpap<tm1.1(KOMP)Vlcg>/Mtpap<tm1.1(KOMP)Vlcg>
- Mtx2 (metaxin 2): Mtx2<em1(IMPC)J>/Mtx2<em1(IMPC)J>
- Mut1069: Mut1069/Mut1069
- Mut1446: Mut1446/Mut1446
- Mut1488: Mut1488/Mut1488
- Mut1544: Mut1544/Mut1544
- Mut1602: Mut1602/Mut1602
- Naf1 (nuclear assembly factor 1 ribonucleoprotein): Naf1<em1Arman>/Naf1<em1Arman> PMID:27510903
- Nars2 (asparaginyl-tRNA synthetase 2 (mitochondrial)(putative)): Nars2<em1(IMPC)J>/Nars2<em1(IMPC)J>
- Ndrg3 (N-myc downstream regulated gene 3): Ndrg3<em1Qshi>/Ndrg3<em1Qshi> PMID:28290521
- Ndufa11 (NADH:ubiquinone oxidoreductase subunit A11): Ndufa11<em1(IMPC)Bay>/Ndufa11<em1(IMPC)Bay>
- Ndufa9 (NADH:ubiquinone oxidoreductase subunit A9): Ndufa9<em1(IMPC)J>/Ndufa9<em1(IMPC)J>
- Ndufs8 (NADH:ubiquinone oxidoreductase core subunit S8): Ndufs8<em1(IMPC)J>/Ndufs8<em1(IMPC)J>
- Noc4l (NOC4 like): Noc4l<tm1.1Nju>/Noc4l<tm1.1Nju> PMID:28012024
- Nup54 (nucleoporin 54): Nup54<em1(IMPC)Bay>/Nup54<em1(IMPC)Bay>
- Os (oligosyndactylism): Os/Os PMID:4289631
- Pcbp1 (poly(rC) binding protein 1): Pcbp1<em2Salr>/Pcbp1<em2Salr> PMID:26527618
- Pi4ka (phosphatidylinositol 4-kinase alpha): Pi4ka<em1Jgg>/Pi4ka<em1Jgg> PMID:38696583
- Pik3c3 (phosphatidylinositol 3-kinase catalytic subunit type 3): Pik3c3<tm1.1Fawa>/Pik3c3<tm1.1Fawa> PMID:21283715
- Pkm (pyruvate kinase, muscle): Pkm<em1(IMPC)Bay>/Pkm<em1(IMPC)Bay>
- Pmpcb (peptidase (mitochondrial processing) beta): Pmpcb<Tg(Tyr)2364D-3a1Ove>/Pmpcb<Tg(Tyr)2364D-3a1Ove>
- Pole (polymerase (DNA directed), epsilon): Pole<Tg(Tyr)2300A-1b1b1Ove>/Pole<Tg(Tyr)2300A-1b1b1Ove>
- Polr3g (polymerase (RNA) III (DNA directed) polypeptide G): Polr3g<tm1Rgr>/Polr3g<tm1Rgr> PMID:32576691
- Pou2f1 (POU domain, class 2, transcription factor 1): Pou2f1<tm1Cav>/Pou2f1<tm1Cav> PMID:20876643
- Ppp1r10 (protein phosphatase 1, regulatory subunit 10): Ppp1r10<Tg(Tyr)2393B-3bOve>/Ppp1r10<Tg(Tyr)2393B-3bOve>
- Ptpmt1 (protein tyrosine phosphatase, mitochondrial 1): Ptpmt1<tm1.2Jedi>/Ptpmt1<tm1.2Jedi> PMID:21641550
- Qki (quaking, KH domain containing RNA binding): Qki<qk-k2>/Qki<qk-kt1> PMID:3410318
- Rab11a (RAB11A, member RAS oncogene family): Rab11a<tm1b(KOMP)Wtsi>/Rab11a<tm1b(KOMP)Wtsi>
- Rack1 (receptor for activated C kinase 1): Rack1<tm1Sbif>/Rack1<tm1Sbif> PMID:23212600
- Ramac (RNA guanine-7 methyltransferase activating subunit): Ramac<em1(IMPC)J>/Ramac<em1(IMPC)J>
- Rexo2 (RNA exonuclease 2): Rexo2<tm1.2Arte>/Rexo2<tm1.2Arte> PMID:31588022
- Rps27 (ribosomal protein S27): Rps27<em1(IMPC)Bay>/Rps27<em1(IMPC)Bay>
- Sco2 (SCO2 cytochrome c oxidase assembly protein): Sco2<tm1.1Easc>/Sco2<tm1.1Easc> PMID:19837698
- Sdhaf2 (succinate dehydrogenase complex assembly factor 2): Sdhaf2<em1(IMPC)J>/Sdhaf2<em1(IMPC)J>
- Sec24c (SEC24 homolog C, COPII coat complex component): Sec24c<tm1d(EUCOMM)Wtsi>/Sec24c<tm1d(EUCOMM)Wtsi> PMID:24876386
- Sec31a (SEC31 homolog A, COPII coat complex component): Sec31a<em1H>/Sec31a<em1H> PMID:38400880
- Segd: Segd/Segd
- Sepsecs (Sep (O-phosphoserine) tRNA:Sec (selenocysteine) tRNA synthase): Sepsecs<em1(IMPC)Tcp>/Sepsecs<em1(IMPC)Tcp>
- Setdb1 (SET domain, bifurcated 1): Setdb1<tm2.2Enl>/Setdb1<tm2.2Enl> PMID:20014010
- Ska2 (spindle and kinetochore associated complex subunit 2): Ska2<tm1b(KOMP)Wtsi>/Ska2<tm1b(KOMP)Wtsi>
- Skic2 (SKI2 subunit of superkiller complex): Skic2<TgTn(sb-cHS4,Tyr)2320G-1aOve>/Skic2<TgTn(sb-cHS4,Tyr)2320G-1aOve>
- Skic3 (SKI3 subunit of superkiller complex): Skic3<em1(IMPC)Tcp>/Skic3<em1(IMPC)Tcp>
- Slc2a3 (solute carrier family 2 (facilitated glucose transporter), member 3): Slc2a3<tm1Stua>/Slc2a3<tm1Stua> PMID:21316350
- Smg1 (SMG1 nonsense mediated mRNA decay associated PI3K related kinase): Smg1<Gt(AG0297)Wtsi>/Smg1<Gt(AG0297)Wtsi> PMID:23277562
- Snrnp40 (small nuclear ribonucleoprotein 40 (U5)): Snrnp40<em1(IMPC)Bay>/Snrnp40<em1(IMPC)Bay>
- Sox2 (SRY (sex determining region Y)-box 2): Sox2<tm1.2Vlcg>/Sox2<tm1.2Vlcg> PMID:23029233; Sox2<tm1.1Vep>/Sox2<tm1.2Vlcg> PMID:23029233
- Spint2 (serine protease inhibitor, Kunitz type 2): Spint2<Gt(KST272)Byg>/Spint2<Gt(KST272)Byg> PMID:11431694
- Sptssa (serine palmitoyltransferase, small subunit A): Sptssa<tm1b(KOMP)Wtsi>/Sptssa<tm1b(KOMP)Wtsi>
- Strn3 (striatin, calmodulin binding protein 3): Strn3<tm1b(KOMP)Wtsi>/Strn3<tm1b(KOMP)Wtsi>
- Surf4 (surfeit gene 4): Surf4<em1Dgi>/Surf4<em1Dgi> PMID:31978056
- t (t-complex): t<w73>/t<w73> PMID:1003077
- Tada3 (transcriptional adaptor 3): Tada3<tm1.2Viba>/Tada3<tm1.2Viba> PMID:22736770
- Tbc1d14 (TBC1 domain family, member 14): Tbc1d14<L5Jcs5>/Tbc1d14<L5Jcs5> PMID:21118569
- Timm22 (translocase of inner mitochondrial membrane 22): Timm22<tm1b(KOMP)Wtsi>/Timm22<tm1b(KOMP)Wtsi>
- Tmem41b (transmembrane protein 41B): Tmem41b<Gt(OST208407)Lex>/Tmem41b<Gt(OST208407)Lex> PMID:30352685
- Tomm70a (translocase of outer mitochondrial membrane 70A): Tomm70a<em1(IMPC)J>/Tomm70a<em1(IMPC)J>
- Tpk1 (thiamine pyrophosphokinase): Tpk1<em1(IMPC)J>/Tpk1<em1(IMPC)J>
- Tpm1 (tropomyosin 1, alpha): Tpm1<em1Clo>/Tpm1<+> PMID:35243414
- Tsen54 (tRNA splicing endonuclease subunit 54): Tsen54<tm1b(EUCOMM)Wtsi>/Tsen54<tm1b(EUCOMM)Wtsi> PMID:29170794
- Uba3 (ubiquitin-like modifier activating enzyme 3): Uba3<Tg(Tyr)2295C-2Ove>/Uba3<Tg(Tyr)2295C-2Ove>
- Ube2m (ubiquitin-conjugating enzyme E2M): Ube2m<tm1.1(KOMP)Wtsi>/Ube2m<tm1.1(KOMP)Wtsi>
- Ugcg (UDP-glucose ceramide glucosyltransferase): Ugcg<tm1Rlp>/Ugcg<tm1Rlp> PMID:10430909
- Unc45b (unc-45 myosin chaperone B): Unc45b<Tg(Tyr)2280FOve>/Unc45b<Tg(Tyr)2280FOve>
- Uqcr10 (ubiquinol-cytochrome c reductase, complex III subunit X): Uqcr10<em1(IMPC)Bay>/Uqcr10<em1(IMPC)Bay>
- Usp16 (ubiquitin specific peptidase 16): Usp16<Tg(Tyr)2414FOve>/Usp16<Tg(Tyr)2414FOve>
- Usp5 (ubiquitin specific peptidase 5 (isopeptidase T)): Usp5<Tg(Tyr)2395D-2aOve>/Usp5<Tg(Tyr)2395D-2aOve>
- Usp7 (ubiquitin specific peptidase 7): Usp7<tm1Wgu>/Usp7<tm1Wgu> PMID:19946331
- Vmp1 (vacuole membrane protein 1): Vmp1<tm1a(KOMP)Wtsi>/Vmp1<tm1a(KOMP)Wtsi> PMID:31526472
- Vps13d (vacuolar protein sorting 13D): Vps13d<TgTn(sb-cHS4,Tyr)2320F-2Ove>/Vps13d<TgTn(sb-cHS4,Tyr)2320F-2Ove>
- Vps45 (vacuolar protein sorting 45): Vps45<tm1a(EUCOMM)Hmgu>/Vps45<tm1a(EUCOMM)Hmgu> PMID:33512427
- Washc4 (WASH complex subunit 4): Washc4<em1(IMPC)J>/Washc4<em1(IMPC)J>
- Wdr25 (WD repeat domain 25): Wdr25<em1(IMPC)J>/Wdr25<em1(IMPC)J>
- Ylpm1 (YLP motif containing 1): Ylpm1<tm1b(KOMP)Wtsi>/Ylpm1<tm1b(KOMP)Wtsi>
- Zbtb24 (zinc finger and BTB domain containing 24): Zbtb24<tm1Ldax>/Zbtb24<tm1Ldax> PMID:27466202

Phenotype: embryonic lethality between implantation and placentation, complete penetrance
death of all organisms of a given genotype in a population between the point of implantation and the initiation of placentation (Mus: E4.5 to less than E9)
Identifier: MP:0011095
Synonyms: complete embryonic lethality between implantation and placentation
Parent terms: is a embryonic lethality between implantation and placentation; is a embryonic lethality prior to organogenesis, complete penetrance
Child terms with annotated genes: embryonic lethality between implantation and somite formation, complete penetrance (324); embryonic lethality between somite formation and embryo turning, complete penetrance (95)
